# type I interferon-mediated signaling pathway

Organism: Sus scrofa
Source: Gene Ontology annotations
Aspect: biological process
Evidence codes: IBA biological aspect of ancestor; IEA electronic annotation; ISS sequence or structural similarity

The series of molecular signals initiated by type I interferon binding to its receptor on the surface of a target cell, and ending with the regulation of a downstream cellular process, e.g. transcription. Type I interferons include the interferon-alpha, beta, delta, episilon, zeta, kappa, tau, and omega gene families.

Genes annotated directly (5):
- IFNB1 (interferon beta 1): involved in, IBA; IEA
- IFNAR2 (interferon alpha and beta receptor subunit 2): involved in, IBA; IEA
- STAT2 (signal transducer and activator of transcription 2): involved in, ISS; IBA; IEA
- IFNAR1 (interferon alpha and beta receptor subunit 1): involved in, IBA; IEA; ISS
- STAT1 (signal transducer and activator of transcription 1): involved in, ISS; IBA; IEA

Genes annotated directly: involved in, IEA (7):
- IRAK1 (interleukin 1 receptor associated kinase 1)
- IRF3 (interferon regulatory factor 3)
- JAK1 (Janus kinase 1)
- MYD88 (MYD88 innate immune signal transduction adaptor)
- SIN3A (SIN3 transcription regulator family member A)
- TRIM65 (tripartite motif containing 65)
- TYK2 (tyrosine kinase 2)

Genes annotated directly: involved in, IBA (25):
- A0A4X1W6J7
- A0A5G2QA15
- A0A5G2QHB7
- A0A8W4F7R3
- IFITM1 (interferon-induced transmembrane protein 1)
- IFN-ALPHA-1 (interferon-alpha-1)
- IFN-ALPHA-10 (interferon-alpha-10)
- IFN-ALPHA-15 (interferon-alpha-15)
- IFN-ALPHA-8 (interferon-alpha-8)
- IFN-DELTA-2 (interferon-delta-2)
- IFN-DELTA-6 (interferon-delta-6)
- IFN-OMEGA-2 (interferon-omega-2)
- IFN-OMEGA-5 (interferon omega 7)
- IFN-OMEGA-7 (interferon omega 7)
- IFNE (interferon epsilon)
- LOC100155760 (interferon omega 1)
- LOC100156936 (interferon alpha-11)
- LOC100519082 (interferon-induced transmembrane protein 1)
- LOC100626247 (interferon-induced transmembrane protein 1-like)
- LOC100737904 (interferon alpha-1-like)
- LOC102161418 (uncharacterized LOC102161418)
- OAS1 (2'-5'-oligoadenylate synthetase 1)
- OAS2 (2'-5'-oligoadenylate synthetase 2)
- OASL (2'-5'-oligoadenylate synthetase like)
- P49879

Identifier: GO:0060337
Synonyms: type I interferon signaling pathway; type I interferon-activated signaling pathway
Parent terms: is a interferon-mediated signaling pathway; part of cellular response to type I interferon
